Organism: Xenopus laevis
Source: Alliance of Genome Resources disease annotations
Evidence codes: IEA electronic annotation

Associated genes (2):
- spast.L (spastin L homeolog): implicated via orthology, IEA based on SPAST (Hsa)
- spast.S (spastin S homeolog): implicated via orthology, IEA based on SPAST (Hsa)

Disease: hereditary spastic paraplegia 4
A hereditary spastic paraplegia that is characterized by slowly progressive muscle weakness and spasticity and has material basis in mutation in the SPAST gene on chromosome 2p22.
Identifier: DOID:0110792
Synonyms: autosomal dominant spastic paraplegia 4; autosomal dominant spastic paraplegia type 4; familial spastic paraplegia autosomal dominant 2; FSP2; spastic paraplegia 4; spastic paraplegia type 4
Parent terms: is a autosomal dominant disease; is a hereditary spastic paraplegia
